atherosclerosis; inflammation; retinal vein occlusion
Homo sapiens, Harmonizome dataset GAD Gene-Disease Associations

disease cluster belonging to disease group cardiovascular (Genetic Association Database)

Set type: disease
Association: gene-disease associations curated from genetic association studies
Measurement: genetic association by data aggregation from genome-wide association and other genetic association studies

Genes (10):
CXCL8, IL6, IL10, IL1RN, TNF, IL1B, CCL5, CCL2, IL4, IL18
